GO term: alpha-galactosidase activity
Species: Danio rerio
Database: Gene Ontology annotations
Description: Catalysis of the hydrolysis of terminal, non-reducing alpha-D-galactose residues in alpha-D-galactosides, including galactose oligosaccharides, galactomannans and galactolipids.
Identifier: GO:0004557
Synonyms: melibiase activity
Parent terms: is a galactosidase activity
Aspect: molecular function
Evidence codes: IBA biological aspect of ancestor; IEA electronic annotation

Genes annotated directly (3):
- naga (N-acetylgalactosaminidase, alpha): enables, IBA
- gla (galactosidase, alpha): enables, IEA; IBA
- si:ch211-117c19.1 (si:ch211-117c19.1): enables, IEA
